GO term: L-proline biosynthetic process
Species: Aspergillus nidulans FGSC A4
Database: Gene Ontology annotations
Description: The chemical reactions and pathways resulting in the formation of L-proline, an L-enantiomer of a chiral, cyclic, nonessential alpha-amino acid found in peptide linkage in proteins.
Identifier: GO:0055129
Parent terms: is a L-proline metabolic process; is a glutamate family amino acid biosynthetic process
Aspect: biological process
Evidence codes: IBA biological aspect of ancestor; IEA electronic annotation

Genes annotated directly (2):
- ANIA_05799 (glutamate-5-semialdehyde dehydrogenase): involved in, IEA
- otaA: involved in, IEA

Genes annotated directly: involved in, IBA; IEA (5):
- ANIA_06025 (pyrroline-5-carboxylate reductase family protein)
- ANIA_09279 (pyrroline-5-carboxylate reductase family protein)
- ANIA_05817 (glutamate 5-kinase)
- ANIA_07387 (pyrroline-5-carboxylate reductase pcrA)
- ANIA_04355 (pyrroline-5-carboxylate reductase)
